# Peripheral Nerve Sheath Neoplasm

Organism: Homo sapiens
Source: Harmonizome dataset DisGeNET Gene-Disease Associations
Set type: disease
Association: gene-disease associations curated from genetic association studies
Measurement: genetic association by data aggregation from genome-wide association and other genetic association studies

A peripheral nervous system neoplasm that is located_in the connective tissue surrounding nerves. (Human Disease Ontology, DOID_3193)

Genes (22):
- AHR (aryl hydrocarbon receptor)
- CDKN2A (cyclin dependent kinase inhibitor 2A)
- CRABP2 (cellular retinoic acid binding protein 2)
- CTAG1A (cancer/testis antigen 1A)
- CTAG1B (cancer/testis antigen 1B)
- CTNNA3 (catenin alpha 3)
- EED (embryonic ectoderm development)
- EGF (epidermal growth factor)
- EGFR (epidermal growth factor receptor)
- FOLH1 (folate hydrolase 1)
- FOXR2 (forkhead box R2)
- IL13RA2 (interleukin 13 receptor subunit alpha 2)
- MBP (myelin basic protein)
- NF1 (neurofibromin 1)
- PDGFRB (platelet derived growth factor receptor beta)
- SMUG1 (single-strand-selective monofunctional uracil-DNA glycosylase 1)
- SOX10 (SRY-box transcription factor 10)
- SST (somatostatin)
- SUZ12 (SUZ12 polycomb repressive complex 2 subunit)
- TLE1 (TLE family member 1, transcriptional corepressor)
- TP53 (tumor protein p53)
- VEGFA (vascular endothelial growth factor A)

Link: https://www.disgenet.org/browser/0/1/0/C0751689
